Organism: Homo sapiens
Source: miEAA, NPInter mature

microRNAs (37):
- hsa-miR-1197
- hsa-miR-1202
- hsa-miR-1258
- hsa-miR-125a-3p
- hsa-miR-125b-1-3p
- hsa-miR-1297
- hsa-miR-1305
- hsa-miR-139-3p
- hsa-miR-140-3p
- hsa-miR-181a-2-3p
- hsa-miR-190a-5p
- hsa-miR-190b-5p
- hsa-miR-192-3p
- hsa-miR-199a-5p
- hsa-miR-199b-5p
- hsa-miR-200b-5p
- hsa-miR-215-5p
- hsa-miR-224-3p
- hsa-miR-26a-2-3p
- hsa-miR-26b-3p
- hsa-miR-302a-3p
- hsa-miR-30a-3p
- hsa-miR-30d-3p
- hsa-miR-30e-3p
- hsa-miR-31-3p
- hsa-miR-31-5p
- hsa-miR-3194-5p
- hsa-miR-429
- hsa-miR-4319
- hsa-miR-488-3p
- hsa-miR-548a-5p
- hsa-miR-548l
- hsa-miR-559
- hsa-miR-575
- hsa-miR-7-2-3p
- hsa-miR-874-3p
- hsa-miR-936

microRNA set: NAA25
